Organism: Rattus norvegicus
Source: Alliance of Genome Resources disease annotations
Evidence codes: IEA electronic annotation

Associated genes (1):
- Osbpl2 (oxysterol binding protein-like 2): implicated via orthology, IEA based on OSBPL2 (Hsa), Osbpl2 (Mmu)

Disease: autosomal dominant nonsyndromic deafness 67
An autosomal dominant nonsyndromic deafness that has material basis in mutation in the OSBPL2 gene on chromosome 20q13.
Identifier: DOID:0110588
Synonyms: autosomal dominant deafness 67; AUTOSOMAL DOMINANT NONSYNDROMIC HEARING LOSS 67; DFNA67; OSBPL2-related condition
Parent terms: is a autosomal dominant nonsyndromic deafness
